mature B cell differentiation involved in immune response
Mus musculus, Gene Ontology annotations

The process in which a naive B cell acquires the specialized features of a mature or memory B cell during an immune response.

Identifier: GO:0002313
Parent terms: is a B cell activation involved in immune response; is a mature B cell differentiation
Child terms with annotated genes: germinal center B cell differentiation (9); marginal zone B cell differentiation (12); follicular B cell differentiation (4); plasma cell differentiation (9); memory B cell differentiation (1)
Aspect: biological process
Evidence codes: IEA electronic annotation; IMP mutant phenotype; ISO sequence orthology

Genes annotated directly (3):
- 6030468B19Rik (RIKEN cDNA 6030468B19 gene): involved in, IMP PMID:28978694
- Gpr183 (G protein-coupled receptor 183): involved in, IMP PMID:19597478
- Rag2 (recombination activating gene 2): involved in, ISO; IEA

Further genes annotated to more specific terms (32):
- Lfng (LFNG O-fucosylpeptide 3-beta-N-acetylglucosaminyltransferase)
- Lgals8 (lectin, galactose binding, soluble 8)
- Plcg2 (phospholipase C, gamma 2)
- St3gal1 (ST3 beta-galactoside alpha-2,3-sialyltransferase 1)
- Itm2a (integral membrane protein 2A)
- Enpp1 (ectonucleotide pyrophosphatase/phosphodiesterase 1)
- Tnfaip3 (tumor necrosis factor, alpha-induced protein 3)
- Muc19 (mucin 19)
- Ptk2b (PTK2 protein tyrosine kinase 2 beta)
- Phf14 (PHD finger protein 14)
- Irf8 (interferon regulatory factor 8)
- Dll1 (delta like canonical Notch ligand 1)
- Spi1 (Spi-1 proto-oncogene)
- Pou2af1 (POU domain, class 2, associating factor 1)
- Taok3 (TAO kinase 3)
- Mfng (MFNG O-fucosylpeptide 3-beta-N-acetylglucosaminyltransferase)
- Il21 (interleukin 21)
- Cmtm7 (CKLF-like MARVEL transmembrane domain containing 7)
- Stat3 (signal transducer and activator of transcription 3)
- Nkx2-3 (NK2 homeobox 3)
- Itfg2 (integrin alpha FG-GAP repeat containing 2)
- Notch2 (notch 2)
- Lgals1 (lectin, galactose binding, soluble 1)
- Il6 (interleukin 6)
- Dock11 (dedicator of cytokinesis 11)
- Adam10 (a disintegrin and metallopeptidase domain 10)
- Jmjd1c (jumonji domain containing 1C)
- Bcl3 (B cell leukemia/lymphoma 3)
- Ada (adenosine deaminase)
- Cdh17 (cadherin 17)
- Dock10 (dedicator of cytokinesis 10)
- Nfkbiz (nuclear factor of kappa light polypeptide gene enhancer in B cells inhibitor, zeta)
